Organism: Mus musculus
Source: Enrichr library MGI Mammalian Phenotype Level 4 2024
Set type: genes associated with a phenotype
Resource: http://www.informatics.jax.org/

Genes (52):
- Csgalnact1 (chondroitin sulfate N-acetylgalactosaminyltransferase 1)
- Dpt (dermatopontin)
- Rxra (retinoid X receptor alpha)
- Loricrin (loricrin cornified envelope precursor protein)
- Gba1 (glucosylceramidase beta 1)
- Atp7a (ATPase, copper transporting, alpha polypeptide)
- RHCE
- Camk2a (calcium/calmodulin-dependent protein kinase II alpha)
- Itga6 (integrin alpha 6)
- Nfkbia (nuclear factor of kappa light polypeptide gene enhancer in B cells inhibitor, alpha)
- Twf1 (twinfilin actin binding protein 1)
- Slc35e1 (solute carrier family 35, member E1)
- Slc27a4 (solute carrier family 27 (fatty acid transporter), member 4)
- Hoxb8 (homeobox B8)
- Srebf2 (sterol regulatory element binding factor 2)
- Elovl4 (ELOVL fatty acid elongase 4)
- Tph2 (tryptophan hydroxylase 2)
- Kl (klotho)
- Cyp7a1 (cytochrome P450, family 7, subfamily a, polypeptide 1)
- Ahr (aryl-hydrocarbon receptor)
- Fas (Fas cell surface death receptor)
- Itgb4 (integrin beta 4)
- Calcrl (calcitonin receptor-like)
- Tmem79 (transmembrane protein 79)
- Gja1 (gap junction protein, alpha 1)
- Itgb2 (integrin beta 2)
- Col17a1 (collagen, type XVII, alpha 1)
- Dsg4 (desmoglein 4)
- Hr (Hr, lysine demethylase and nuclear receptor corepressor)
- Diaph1 (diaphanous related formin 1)
- Cst6 (cystatin E/M)
- Dgat1 (diacylglycerol O-acyltransferase 1)
- Ptpn6 (protein tyrosine phosphatase, non-receptor type 6)
- Fbn1 (fibrillin 1)
- Alox12b (arachidonate 12-lipoxygenase, 12R type)
- Sar1b (secretion associated Ras related GTPase 1B)
- Gsdma (gasdermin A)
- Nsdhl (NAD(P) dependent steroid dehydrogenase-like)
- Col5a1 (collagen, type V, alpha 1)
- Nfkbiz (nuclear factor of kappa light polypeptide gene enhancer in B cells inhibitor, zeta)
- Lbr (lamin B receptor)
- TP63
- Ryr1 (ryanodine receptor 1, skeletal muscle)
- Scd1 (stearoyl-Coenzyme A desaturase 1)
- Lactb2 (lactamase, beta 2)
- Ovol1 (ovo like zinc finger 1)
- Lsr (lipolysis stimulated lipoprotein receptor)
- Snap25 (synaptosomal-associated protein 25)
- Lrig1 (leucine-rich repeats and immunoglobulin-like domains 1)
- Lum (lumican)
- Abca12 (ATP-binding cassette, sub-family A member 12)
- Nfkb1 (nuclear factor of kappa light polypeptide gene enhancer in B cells 1, p105)

Set: Abnormal Skin Condition MP:0001191
